autosomal recessive spinocerebellar ataxia 33
Rattus norvegicus, Rat Genome Database disease ontology annotations

An autosomal recessive cerebellar ataxia characterized by delayed motor development apparent in infancy, unsteady ataxic gait, intention tremor, nystagmus, and speech delay with dysarthria that has material basis in homozygous mutation in the RNU12 gene on chromosome 22q13.

Identifier: DOID:0070414
Synonyms: SCAR33
Parent terms: is a autosomal recessive cerebellar ataxia
Evidence codes: ISO sequence orthology

Genes annotated directly (1):
- Rnu12 (RNA, U12 small nuclear): ISO from OMIM; ISO from ClinVar PMID:25741868
